Organism: Homo sapiens
Source: Harmonizome dataset DISEASES Curated Gene-Disease Association Evidence Scores
Set type: disease
Association: gene-disease associations by integrating evidence from manual literature curation
Measurement: association by literature curation

Genes (12):
BCKDHA, HGD, IVD, MMUT, MCEE, MMAB, MMAA, DBT, MMADHC, BCKDHB, PCCA, PCCB

Gene set: organic acidemia
An amino acid metabolic disorder that disrupts normal amino acid metabolism causing a building up of branched-chain amino acids. (Human Disease Ontology, DOID_0060159)
